Organism: Candida albicans SC5314
Source: Gene Ontology annotations
Aspect: biological process
Evidence codes: IBA biological aspect of ancestor

Genes annotated directly: involved in, IBA (4):
- CAALFM_C209970CA (uncharacterized protein)
- GND1 (phosphogluconate dehydrogenase (decarboxylating))
- SOL3 (6-phosphogluconolactonase)
- ZWF1 (glucose-6-phosphate dehydrogenase)

GO term: pentose-phosphate shunt, oxidative branch
The branch of the pentose-phosphate shunt which involves the oxidation of glucose 6-P and produces ribulose 5-P, reduced NADP+ and carbon dioxide (CO2).
Identifier: GO:0009051
Synonyms: oxidative branch, pentose pathway; oxidative pentose phosphate pathway; pentose phosphate pathway, oxidative branch; pentose phosphate shunt, oxidative branch; pentose-phosphate pathway, oxidative branch
Parent terms: is a NADPH regeneration; is a carbohydrate derivative metabolic process; part of pentose-phosphate shunt
